Organism: Homo sapiens
Source: miEAA, miRTarBase mature

microRNAs (17):
hsa-miR-9-3p, hsa-miR-26b-5p, hsa-miR-199a-5p, hsa-miR-146a-5p, hsa-miR-21-5p, hsa-miR-339-3p, hsa-miR-9-5p, hsa-miR-15a-5p, hsa-miR-16-5p, hsa-miR-139-5p, hsa-miR-146b-5p, hsa-miR-508-3p, hsa-miR-138-5p, hsa-miR-34a-5p, hsa-let-7a-5p, hsa-miR-155-5p, hsa-miR-92a-3p

microRNA set: NFKB1
